Organism: Schizosaccharomyces pombe
Source: PomBase single-locus phenotype annotations

Genes whose perturbation gives this phenotype (7):
- spn2 (septin spn2): spn2delta (deletion, microscopy) PMID:25015293
- spt8 (SAGA complex subunit Spt8): spt8delta (deletion, microscopy) PMID:25015293
- spn1 (septin Spn1): spn1delta (deletion, microscopy) PMID:15385632; spn1delta (deletion, microscopy) PMID:25015293
- mid2: mid2delta (deletion, microscopy) PMID:25015293
- spt7 (SAGA complex bromodomain subunit Spt7): spt7delta (deletion, microscopy) PMID:25015293; spt7+ (wild_type, Overexpression, microscopy) PMID:25015293
- spt20 (SAGA complex subunit Spt20): spt20delta (deletion, microscopy) PMID:25015293; spt20+ (wild_type, Overexpression, microscopy) PMID:25015293
- spn4 (septin Spn4): spn4delta (deletion, microscopy) PMID:15385632

Phenotype: abolished protein localization to septin ring
A cell phenotype observed in the vegetative growth phase of the life cycle in which the localization of a protein to the septin ring does not occur.
Identifier: FYPO:0006060
Synonyms: abolished protein localisation to septin ring; protein localization to septin ring abolished; protein localization to septin ring abolished during vegetative growth
Parent terms: is a abolished protein localization during vegetative growth; is a abnormal protein localization to septin ring
